Organism: Homo sapiens
Source: Harmonizome dataset GeneRIF Biological Term Annotations
Set type: biological term
Association: gene-biological term associations from literature-supported statements describing functions of genes
Measurement: association by literature curation

Genes (2714):
A4GALT, ABCA1, ABCA7, ABCB1, ABCB11, ABCC4, ABCG1, ABCG2, ABCG5, ABCG8, ABI1, ABL1, ABL2, ABO, ACACA, ACAN, ACAP1, ACAT1, ACAT2, ACBD3, ACD, ACE2, ACHE, ACIN1, ACKR3,
ACKR5, ACP1, ACP5, ACTA1, ACTB, ACTG1, ACTL6A, ACTN1, ACTN4, ACTR2, ACTR3, ACVR1, ACVR1C, ACVRL1, ADAM10, ADAM17, ADAM28, ADAM9, ADAMTS1, ADAMTS13, ADAMTS4, ADAMTS8, ADAMTS9, ADAR, ADARB1,
ADCY3, ADD2, ADGRA2, ADGRB2, ADGRE3, ADGRE5, ADH1B, ADH1C, ADI1, ADIPOQ, ADIPOR1, ADIPOR2, ADM, ADORA2B, ADORA3, ADRA1D, ADRA2A, ADRB1, ADRB2, AFDN, AFTPH, AGAP2, AGER, AGO2, AGPS,
AGRN, AGTR1, AGTR2, AGXT, AHCY, AHCYL1, AHR, AICDA, AIFM1, AIM2, AIMP1, AIRE, AKAP1, AKAP12, AKR1C4, AKT1, AKT2, ALAS1, ALDH1A1, ALDOA, ALK, ALOX5, ALOX5AP, AMER1, AMFR,
ANAPC1, ANG, ANGPT2, ANGPTL2, ANGPTL4, ANKH, ANKRD1, ANKRD30A, ANKS1B, ANO1, ANPEP, ANTXR2, ANXA1, ANXA10, ANXA3, ANXA4, ANXA5, AP2M1, APBA2, APC, APEX1, APLP1, APLP2, APOA1, APOA4,
APOA5, APOB, APOBEC1, APOBEC3H, APOC1, APOC2, APOC3, APOC4, APOE, APOM, APP, AQP1, AQP3, AQP4, AQP5, AQP7, AR, ARAF, ARF1, ARF6, ARFGEF2, ARFIP1, ARFIP2, ARG1, ARHGAP32,
ARHGAP35, ARHGDIA, ARHGDIB, ARHGEF1, ARHGEF11, ARHGEF12, ARHGEF2, ARHGEF25, ARIH2, ARL2BP, ARL5A, ARL6IP5, ARMCX1, ARPC5, ARR3, ARRB1, ARRB2, ASCL1, ASCL2, ASF1A, ASF1B, ASPG, ASPH, ASPN, ASS1,
ATF2, ATF3, ATF4, ATF5, ATF6, ATG7, ATM, ATOH1, ATOX1, ATP1A1, ATP1B1, ATP2A2, ATP2B1, ATP2B2, ATP5F1C, ATP7A, ATP7B, ATR, ATXN3, ATXN8OS, AURKA, AURKB, AVPR2, AXIN2, AXL,
AZGP1, B2M, B4GALT5, BABAM2, BACE1, BACH2, BAG4, BAIAP2, BAK1, BAMBI, BANP, BARD1, BAX, BBC3, BCL10, BCL11A, BCL2, BCL2L1, BCL2L11, BCL3, BCL6, BCLAF1, BCR, BDNF, BECN1,
BEST1, BEX3, BGLAP, BGN, BID, BIK, BIRC2, BIRC3, BIRC5, BIRC7, BLK, BMAL1, BMI1, BMP2, BMP4, BMP7, BMPR2, BNIP3, BNIP3L, BOK, BPIFA1, BPIFA2, BRAF, BRCA1, BRCA2,
BRD2, BRD4, BRD7, BRIP1, BRS3, BSND, BST2, BTG2, BTK, BTRC, BUB1, C1GALT1C1, C3, C4A, C5AR1, C5AR2, CA9, CABIN1, CACNA1A, CACNA1C, CACNA1G, CACNA2D1, CACNA2D3, CACUL1, CAD,
CADM1, CADM2, CALCA, CALCB, CALM1, CALR, CAMK2A, CAMK2B, CAMK2G, CAMK2N2, CAMP, CANX, CAPG, CAPN1, CAPN2, CAPRIN2, CARD11, CARD16, CARM1, CARMIL1, CASP1, CASP10, CASP12, CASP3, CASP6,
CASP8, CASP8AP2, CASP9, CASR, CAST, CATSPER1, CAV1, CAV2, CAV3, CAVIN1, CAVIN2, CAVIN3, CBFB, CBL, CBLC, CBR3, CBX1, CBX3, CBX5, CCAR1, CCAR2, CCDC80, CCL11, CCL14, CCL15,
CCL19, CCL2, CCL20, CCL22, CCL27, CCL3, CCL4, CCL5, CCN1, CCN2, CCN3, CCN5, CCNA1, CCNA2, CCNB1, CCND1, CCND2, CCND3, CCNE1, CCNH, CCNK, CCNT1, CCP110, CCR2, CCR3,
CCR5, CCR6, CCR7, CCR8, CD14, CD180, CD209, CD226, CD24, CD244, CD27, CD274, CD28, CD2AP, CD300LB, CD320, CD36, CD38, CD4, CD40, CD40LG, CD44, CD46, CD47, CD55,
CD80, CD81, CD82, CD83, CD9, CDC14B, CDC20, CDC25A, CDC37, CDC42, CDC42BPG, CDC6, CDC7, CDCA7L, CDCP1, CDH1, CDH11, CDH17, CDH2, CDH3, CDK1, CDK11A, CDK14, CDK2, CDK4,
CDK5, CDK6, CDK7, CDK9, CDKL5, CDKN1A, CDKN1B, CDKN2A, CDKN2B, CDKN2D, CDO1, CDON, CDR1, CDT1, CDX1, CDX2, CEACAM1, CEACAM6, CEBPA, CEBPB, CEBPD, CEBPE, CELF1, CELF2, CENPA,
CEP152, CEP192, CEP250, CERK, CERS2, CETN2, CETP, CFAP100, CFH, CFI, CFL1, CFLAR, CFTR, CGA, CGB3, CH25H, CHAT, CHD2, CHD5, CHDH, CHEK1, CHEK2, CHGA, CHKA, CHMP3,
CHN2, CHRNA3, CHRNA4, CHRNA5, CHRNA7, CHRNA9, CHRNB4, CHST10, CHST3, CHSY1, CHUK, CIDEA, CIDEC, CIITA, CILK1, CIP2A, CITED1, CKLF, CLASP2, CLCN1, CLCN2, CLDN1, CLDN11, CLDN18, CLDN2,
CLDN3, CLDN4, CLDN5, CLDN6, CLEC2A, CLEC4M, CLEC5A, CLGN, CLIC4, CLK3, CLN3, CLOCK, CLSPN, CLTC, CLU, CMTM5, CNP, CNR1, CNR2, COIL, COL11A2, COL1A1, COL1A2, COL2A1, COL4A1,
COL4A2, COLQ, COMP, COMT, COPS5, COPS6, CORT, COX4I2, COX7A1, CP, CPB2, CPEB1, CRABP2, CRCP, CREB1, CREB3, CREB3L2, CREB3L3, CRELD2, CREM, CRH, CRHR1, CRIPTO, CRIPTO3, CRK,
CRLF2, CRMP1, CRNDE, CRP, CRTC3, CRY1, CRY2, CRYAB, CRYM, CSDE1, CSF1, CSF1R, CSF2, CSF3, CSF3R, CSK, CSNK1D, CSNK1E, CSNK1G2, CSNK2A1, CSNK2B, CSRP1, CST6, CST7, CSTA,
CSTB, CTBP2, CTCF, CTCFL, CTLA4, CTNNA2, CTNNB1, CTNND1, CTNND2, CTSB, CTSE, CTSK, CTSL, CTTN, CUL1, CUL4A, CUL7, CX3CL1, CX3CR1, CXADR, CXCL1, CXCL10, CXCL11, CXCL12, CXCL14,
CXCL8, CXCL9, CXCR1, CXCR2, CXCR3, CXCR4, CXXC4, CYB5A, CYBA, CYBB, CYGB, CYLD, CYP11A1, CYP19A1, CYP1A1, CYP1A2, CYP26B1, CYP27B1, CYP2A6, CYP2B6, CYP2C9, CYP2E1, CYP3A4, CYP46A1, CYP4F11,
CYP7A1, CYSLTR1, CYSLTR2, DAAM1, DAB2, DAG1, DAPK1, DAXX, DAZAP1, DBF4, DBN1, DCAF1, DCC, DCK, DCP1A, DCTN1, DCXR, DDB1, DDB2, DDIT3, DDT, DDX1, DDX21, DDX39B, DEFB4A,
DEPP1, DGAT2, DGCR6L, DGCR8, DGKQ, DGUOK, DHCR24, DHRS2, DHRS3, DHRS9, DIABLO, DIAPH1, DIAPH3, DIO3, DKC1, DKK1, DKK3, DLC1, DLG1, DLGAP5, DLK1, DLL1, DLL4, DLX3, DMP1,
DMTF1, DNAJB11, DNAJB6, DNAJC5, DNASE1, DNM1, DNM1L, DNM2, DNMT1, DNMT3A, DNMT3B, DOCK4, DOK4, DPP6, DPYD, DPYSL2, DRAM1, DRD1, DRD2, DRG2, DROSHA, DSCR4, DSG1, DSG3, DSP,
DSPP, DSTN, DTNA, DTX3L, DUOX1, DUOX2, DUSP1, DUSP16, DUSP4, DVL1, DYRK1A, E2F1, E2F2, E2F4, E2F5, E2F6, ECM1, ECSCR, ECT2, EDEM1, EDIL3, EDN1, EDNRA, EDRF1, EED,
EEF2K, EFCAB6, EFEMP1, EGF, EGFR, EGLN1, EGLN3, EGR1, EGR2, EGR3, EHMT2, EIF2A, EIF2AK2, EIF2S1, EIF3A, EIF4E, EIF4EBP1, EIF4G1, EIF5A2, EIF6, EIPR1, ELAC1, ELAVL1, ELF3, ELK1,
ELOVL1, EMD, EMX2, EN2, ENAH, ENG, ENHO, ENPP1, EOMES, EP300, EPAS1, EPB41, EPB41L2, EPCAM, EPHA2, EPHB2, EPHB6, EPHX1, EPHX2, EPM2A, EPO, EPOR, EPRS1, EPS8, ERAP2,
ERBB2, ERBB3, ERG, ERGIC2, ERN1, ERO1B, ERRFI1, ERVW-1, ESM1, ESPL1, ESR1, ESR2, ESRRA, ESYT1, ESYT2, ESYT3, ETS1, ETS2, ETV1, ETV3, ETV4, ETV5, ETV6, EWSR1, EZH2,
EZR, F10, F13A1, F2, F2R, F2RL2, F3, F5, FABP1, FABP2, FABP4, FABP5, FADD, FAM107A, FAM110B, FAM3B, FAM43B, FANCC, FAR1, FAS, FASLG, FASN, FASTK, FAT1, FBLN1,
FBP2, FBXL5, FBXO32, FBXO5, FBXW7, FBXW8, FCAR, FCER1A, FCGR1A, FCGR2A, FCGR2B, FCGRT, FDX1, FDXR, FECH, FER, FEZ1, FFAR1, FFAR4, FGA, FGB, FGF2, FGF21, FGF23, FGFR1,
FGFR2, FGFR3, FGG, FHIT, FHL2, FHOD1, FHOD3, FIZ1, FKBP4, FKBP5, FKBP8, FLI1, FLII, FLNA, FLOT1, FLT1, FLT3LG, FMO3, FMR1, FN1, FNBP1, FNDC1, FNIP2, FOLH1, FOS,
FOSL2, FOXA1, FOXA2, FOXC1, FOXG1, FOXM1, FOXO1, FOXO3, FOXO4, FOXO6, FOXP1, FOXP2, FOXP3, FPR1, FRG1, FRMD7, FSCN2, FSHR, FST, FSTL1, FSTL3, FTO, FUCA1, FURIN, FUS,
FUT1, FUT4, FUT6, FUT8, FXN, FYN, FZD1, G0S2, G2E3, G6PD, GAB1, GAB2, GABBR1, GABBR2, GABRA1, GABRA6, GADD45A, GADD45B, GADD45G, GAL, GALNT2, GAPDH, GAREM1, GAST, GATA1,
GATA2, GATA3, GATA6, GBP2, GBP5, GC, GCG, GCH1, GCM1, GCNT1, GCSAM, GDE1, GDF2, GDNF, GFAP, GFER, GFI1, GFPT1, GGN, GGT2P, GH1, GH2, GHR, GHRL, GINS1,
GINS3, GIP, GIT1, GIT2, GJA1, GJB2, GJD2, GLI1, GLI3, GLO1, GLRX3, GLTP, GMCL1, GMNN, GNA13, GNAI2, GNAQ, GNAS, GNE, GNG3, GNL3, GNRH1, GNRHR, GOLGA2, GOLGA3,
GOLIM4, GOLM1, GOPC, GP6, GPBAR1, GPC3, GPC5, GPER1, GPHA2, GPI, GPNMB, GPR65, GPX1, GRB2, GREB1, GRIA2, GRIN1, GRIP1, GRK2, GRK4, GRK6, GRM1, GSK3A, GSK3B, GSN,
GSTA4, GSTP1, GSTT1, GUCY2C, GZMB, H2AX, H2BC26, H3-3A, H3C1, HAMP, HAS1, HAS2, HAS2-AS1, HAS3, HAVCR2, HBA2, HBB, HBEGF, HBG1, HBG2, HBM, HCAR2, HCFC1, HCN1, HCN2,
HCRT, HCRTR1, HCRTR2, HDAC1, HDAC11, HDAC2, HDAC3, HDAC5, HDAC6, HDAC7, HDAC9, HDC, HEXIM1, HEXIM2, HFE, HGF, HIC1, HIF1A, HIF3A, HIP1, HIP1R, HIPK2, HIVEP3, HJV, HK2,
HLA-A, HLA-B, HLA-C, HLA-G, HMBS, HMG20B, HMGA1, HMGA2, HMGCR, HMMR, HMOX1, HNF1A, HNF1B, HNF4A, HNF4G, HNRNPA1, HNRNPH1, HNRNPK, HOMER3, HOXA10, HOXA4, HOXA5, HOXA9, HOXB13, HOXB4,
HOXB7, HOXC13, HPGD, HPN, HPSE, HRAS, HRG, HRH2, HRH4, HS3ST3B1, HSD11B2, HSD17B10, HSD17B11, HSD17B2, HSD17B8, HSF1, HSP90AA1, HSPA1A, HSPA4, HSPA5, HSPA8, HSPB1, HSPB7, HSPBP1, HTATIP2,
HTR1A, HTR2A, HTR2C, HTR3A, HTR4, HTRA2, HTT, HYAL1, HYAL2, IAPP, ICAM1, ICAM3, ICOS, ID1, ID2, ID4, IDH1, IDI2, IER3IP1, IFIH1, IFIT3, IFNA1, IFNAR2, IFNB1, IFNG,
IFNGR1, IFNL1, IFT54, IGF1, IGF1R, IGF2, IGF2BP1, IGF2BP3, IGF2R, IGFBP1, IGFBP2, IGFBP3, IGFBP4, IGFBP5, IGFBP7, IGFBPL1, IKBKB, IKBKE, IKBKG, IKZF1, IKZF2, IKZF3, IL10, IL11, IL12A,
IL12B, IL13, IL17A, IL17F, IL17RB, IL18, IL18BP, IL18R1, IL1A, IL1B, IL1R1, IL1RN, IL2, IL20, IL21, IL22, IL23A, IL25, IL27, IL2RG, IL3, IL32, IL33, IL33R, IL4,
IL5, IL6, IL6R, IL6ST, IL7, IL7R, ILF2, ILF3, INHBA, INPPL1, INS, INSL3, INSM1, INSR, IPO7, IQGAP1, IRAK1, IRAK4, IREB2, IRF1, IRF4, IRF7, IRF9, IRS1, ISL1,
IST1, ISYNA1, ITCH, ITGA2, ITGA2B, ITGA3, ITGA5, ITGA6, ITGAL, ITGAM, ITGAV, ITGAX, ITGB1, ITGB2, ITGB3, ITGB5, ITGB6, ITGB8, ITIH5, ITK, ITPR1, ITPR2, IVL, JAG1, JAK2,
JAKMIP2, JMY, JUN, JUNB, JUND, JUP, KAT2B, KAT5, KCNA4, KCNA5, KCNB1, KCNE1, KCNH1, KCNH2, KCNIP1, KCNIP2, KCNIP3, KCNIP4, KCNJ1, KCNK1, KCNK3, KCNK5, KCNK9, KCNMA1, KCNMB1,
KCNN4, KCNQ1, KCTD11, KDM1A, KDM3A, KDM4B, KDM4C, KDM4E, KDM5A, KDM5B, KDM6B, KDR, KEAP1, KHSRP, KIF11, KIF16B, KIF18A, KIF18B, KIF20A, KIF2A, KIF2B, KIR3DL1, KISS1, KIT, KL,
KLF11, KLF2, KLF4, KLF5, KLF6, KLK1, KLK3, KLK6, KLKP1, KLRD1, KLRK1, KPNA2, KPNB1, KRAS, KRT16, KRT18, KRT19, KRT20, KRT8, KRTAP5-1, KRTAP8-1, KSR1, L1CAM, L3MBTL1, LAG3,
LAIR1, LAMC1, LAPTM4B, LAPTM5, LASP1, LAT, LAT2, LATS2, LBR, LBX1, LCK, LCN2, LCP1, LCP2, LDHA, LDHB, LDHC, LDLR, LECT2, LEF1, LEP, LEPR, LETMD1, LGALS1, LGALS3,
LGALS3BP, LGR5, LHB, LHCGR, LIF, LIG4, LILRB1, LIMK1, LIMK2, LIMS1, LIN28A, LIN28B, LIPC, LIPE, LMAN1, LMNA, LMO2, LMO3, LMX1B, LNPEP, LOX, LPCAT3, LPL, LRP1, LRP6,
LRP8, LRRC32, LRRK2, LST1, LTA, LTB4R, LTC4S, LTF, LTO1, LY6D, LY96, LYN, MACROD1, MACROH2A1, MAD1L1, MAD2L1, MAEL, MAF, MAFA, MAGEB16, MAGED4, MAGT1, MAK, MAOA, MAP1LC3A,
MAP2K1, MAP2K2, MAP2K4, MAP2K7, MAP3K1, MAP3K12, MAP3K14, MAP3K3, MAP3K5, MAP3K7, MAP3K8, MAP4K1, MAPK1, MAPK10, MAPK14, MAPK3, MAPK6, MAPK7, MAPK8, MAPK8IP1, MAPK9, MAPKAPK2, MAPRE3, MAPT, MARK2,
MARK3, MASTL, MAT1A, MAT2A, MAT2B, MATR3, MAVS, MAZ, MBD1, MBD6, MBL2, MBNL1, MC1R, MCAM, MCF2, MCL1, MCM10, MCM2, MCM3, MCM9, MCOLN1, MCOLN2, MCOLN3, MCPH1, MDC1,
MDH1, MDK, MDM2, MDM4, MECOM, MECP2, MED1, MEF2A, MEF2D, MEFV, MEIS1, MELTF, MEN1, MEP1A, MET, METRNL, MFN1, MFNG, MGMT, MGP, MICA, MICAL2, MID1, MIF, MIF4GD,
MIR1-1, MIR100, MIR106A, MIR106B, MIR107, MIR122, MIR1225, MIR1228, MIR124-1, MIR1247, MIR125B1, MIR126, MIR129-1, MIR129-2, MIR1297, MIR133A1, MIR133B, MIR135A1, MIR138-1, MIR140, MIR141, MIR143, MIR145, MIR146A, MIR146B,
MIR148A, MIR150, MIR155, MIR15A, MIR16-1, MIR17, MIR17HG, MIR181A1, MIR181A2, MIR181C, MIR181D, MIR184, MIR18B, MIR1915, MIR192, MIR194-1, MIR195, MIR196B, MIR198, MIR199A1, MIR199A2, MIR199B, MIR19A, MIR200A, MIR200B,
MIR200C, MIR203A, MIR204, MIR205, MIR20A, MIR20B, MIR21, MIR212, MIR214, MIR216B, MIR218-1, MIR221, MIR222, MIR223, MIR23B, MIR25, MIR27A, MIR27B, MIR298, MIR29A, MIR29B1, MIR29C, MIR301A, MIR30C2, MIR30D,
MIR31, MIR3134, MIR32, MIR320D1, MIR328, MIR330, MIR335, MIR342, MIR346, MIR34A, MIR34C, MIR363, MIR365A, MIR370, MIR372, MIR375, MIR378A, MIR429, MIR451A, MIR494, MIR497, MIR498, MIR513A1, MIR513A2, MIR518A1,
MIR518A2, MIR518B, MIR586, MIR593, MIR620, MIR633, MIR650, MIR665, MIR675, MIR7-1, MIR759, MIR885, MIR9-1, MIR922, MIR93, MIR941-1, MIR96, MIR98, MIR99A, MIR99B, MIRLET7A1, MIRLET7C, MIRLET7G, MITF, MKI67,
MLH1, MLST8, MLXIPL, MME, MMP1, MMP10, MMP12, MMP13, MMP14, MMP16, MMP2, MMP24, MMP25, MMP28, MMP3, MMP7, MMP9, MNAT1, MOK, MPHOSPH8, MPO, MRAP, MRAP2, MRE11, MRPL41,
MRPS12, MRTFA, MS4A1, MSH2, MSI1, MSN, MST1, MST1R, MSTN, MSX2, MT-CO1, MT-CYB, MT1A, MTA1, MTCH2, MTDH, MTMR2, MTMR6, MTO1, MTOR, MTSS1, MTTP, MUC1, MUC16, MUC2,
MUC4, MUC5AC, MUC6, MUSK, MVP, MX1, MXD1, MXI1, MYB, MYBL2, MYC, MYCN, MYCT1, MYD88, MYEOV, MYH10, MYH14, MYH9, MYL2, MYLK, MYO3A, MYO5A, MYO6, MYOCD, MYOG,
NAA10, NAA11, NAMPT, NANOG, NANOGP1, NAT1, NAV2, NBN, NCAM1, NCBP1, NCF1C, NCF2, NCMAP, NCOA2, NCOA3, NCOA6, NCOR1, NCOR2, NDFIP1, NDFIP2, NDRG1, NDRG2, NEDD4L, NEDD8, NEDD9,
NEFL, NEGR1, NEK2, NET1, NEU3, NEUROD1, NEWENTRY, NF1, NF2, NFAT5, NFATC1, NFATC2, NFATC3, NFE2L2, NFKB1, NFKB2, NFKBIA, NFYA, NGB, NGF, NGFR, NHERF1, NHERF2, NIN, NINL,
NIPAL4, NKRF, NKX2-1, NKX2-2, NKX3-1, NLK, NLRP3, NME1, NMRAL1, NOCT, NOD2, NOL3, NONO, NOS1, NOS2, NOS3, NOTCH1, NOTCH2, NOTCH3, NOTCH4, NOX1, NOX3, NOX4, NOX5, NPAS2,
NPAT, NPC1, NPHS2, NPM1, NPPB, NPY2R, NR0B2, NR1H2, NR1H3, NR1H4, NR1I2, NR1I3, NR2C2, NR3C1, NR3C2, NR4A1, NR4A2, NR5A1, NR5A2, NRDC, NREP, NRF1, NRG1, NRG2, NRG3,
NRP2, NSD2, NSF, NT5C1A, NT5E, NTF3, NTRK2, NTRK3, NTS, NUCB1, NUCB2, NUCLEOLIN, NUPR1, NUTF2, NXPH1, OCA2, OCLN, OGDH, OGFR, OGG1, OLFM4, OLIG2, OLR1, ONECUT2, OPA1,
OPRD1, OPRM1, ORAI1, ORMDL1, ORMDL2, ORMDL3, OSBPL1A, OSCAR, OSGIN1, OSM, OSTF1, OTUB1, OTX2, OXT, OXTR, P2RX2, P2RX7, PA2G4, PACRG, PACSIN1, PACSIN2, PAIP1, PAIP2, PAK1, PAK2,
PAK4, PANX1, PANX3, PAPPA, PARG, PARK7, PARL, PARN, PARP1, PARP9, PARVA, PAWR, PAX2, PAX3, PAX4, PAX6, PAX8, PBX3, PCAT4, PCBP1, PCDH10, PCDHGC3, PCGEM1, PCK1, PCK2,
PCLAF, PCNA, PCSK5, PCSK6, PCSK9, PDCD10, PDCD4, PDCD6IP, PDE10A, PDE3A, PDE6B, PDGFB, PDGFRA, PDGFRB, PDIA2, PDLIM4, PDP1, PDPK1, PDPN, PDRG1, PDZK1, PEA15, PEBP1, PECAM1, PER1,
PF4, PFKFB3, PFN1, PGF, PGGT1B, PGK1, PGLYRP3, PGR, PGRMC1, PHB1, PHF8, PHGDH, PHLDA1, PHLPP1, PHOX2A, PI4K2A, PIAS1, PIAS2, PIAS3, PIBF1, PIDD1, PIK3C2A, PIK3C3, PIK3CA, PIK3CG,
PIK3R1, PIK3R2, PIM1, PIM3, PIN1, PIN4, PINK1, PIP4K2A, PIP5K1C, PIPSL, PITX2, PKD1, PKD2, PKD2L1, PKM, PLA2G12A, PLA2G1B, PLA2G2A, PLA2G3, PLA2G4A, PLAAT4, PLAGL1, PLAT, PLAU, PLAUR,
PLCB1, PLCD1, PLCD4, PLCG1, PLCL1, PLD1, PLD2, PLIN1, PLIN2, PLIN3, PLK1, PLK2, PLK4, PLP1, PLPP1, PLSCR1, PLTP, PLXNB1, PMAIP1, PMEL, PML, PMP22, PNPLA2, PNPLA3, PNPT1,
POLDIP2, POLK, POLM, POLR2B, POLR2M, POMC, PON1, PON2, PON3, POR, POSTN, POT1, POU2F1, POU2F2, POU4F1, POU5F1, PPA1, PPARA, PPARD, PPARG, PPARGC1A, PPARGC1B, PPFIA1, PPIB, PPM1E,
PPM1F, PPP1CA, PPP1CC, PPP1R12A, PPP1R15A, PPP1R16B, PPP2CA, PPP2R1A, PPP2R2A, PPP2R2B, PPP2R2C, PPP4C, PPP5C, PRAME, PRC1, PRDM1, PRDM2, PRDX5, PREX1, PREX2, PRF1, PRG2, PRKAB1, PRKACA, PRKACB,
PRKAG2, PRKAR2B, PRKCA, PRKCB, PRKCD, PRKCE, PRKCG, PRKCH, PRKCI, PRKCQ, PRKCZ, PRKD1, PRKD2, PRKD3, PRKDC, PRKG1, PRKN, PRL, PRNP, PROC, PROCR, PROK1, PROK2, PROM1, PROX1,
PRPF8, PRSS8, PRTG, PSD, PSD3, PSEN1, PSENEN, PSIP1, PSMC3IP, PSMC5, PSMD14, PSMD4, PSMD7, PSME3, PSRC1, PTBP1, PTCH1, PTEN, PTGDR, PTGDR2, PTGDS, PTGER2, PTGER4, PTGES, PTGIR,
PTGIS, PTGS1, PTGS2, PTH, PTH1R, PTHLH, PTK2, PTN, PTP4A1, PTP4A3, PTPA, PTPN1, PTPN11, PTPN2, PTPN23, PTPN6, PTPN9, PTPRA, PTPRC, PTPRD, PTPRE, PTPRF, PTPRJ, PTPRM, PTPRO,
PTPRS, PTRH2, PTX3, PUM2, PXN, PYCARD, RAB11A, RAB11FIP1, RAB1A, RAB1B, RAB21, RAB27A, RAB3A, RAB4A, RAB5A, RAB6C, RAB8A, RAC1, RAC2, RACGAP1, RACK1, RAD18, RAD50, RAD51, RAD9A,
RAET1G, RAF1, RALA, RALGAPA1, RANBP3, RAP1A, RAP1B, RAP1GAP, RAPGEF3, RARA, RARB, RARG, RASA1, RASA3, RASAL1, RASL10B, RASSF1, RASSF10, RASSF2, RB1, RBBP6, RBCK1, RBFOX1, RBFOX2, RBL2,
RBM17, RBM24, RBM38, RBM4, RBM5, RBP2, RBP4, RCAN1, RCC1, RCE1, RCHY1, RDX, RECK, REG1A, RELA, RELB, REN, RESP18, REST, RET, RETN, RFFL, RFX1, RHAG, RHD,
RHOA, RHOB, RHOC, RHOD, RHOH, RIC3, RIGI, RIN1, RIPK2, RIPK3, RIPK4, RIT2, RLIM, RMDN3, RNASE4, RND3, RNF123, RNF146, RNF2, ROBO1, ROCK1, ROCK2, RORA, RORC, RPA1,
RPA2, RPGR, RPL11, RPL13A, RPS3, RPS6KA1, RPS6KA3, RPS6KA4, RPS6KA5, RPS6KB1, RRM2B, RRP9, RS1, RSAD2, RTN1, RUNX1, RUNX2, RUNX3, RUSC2, RXFP1, RXRA, RYR1, RYR3, S100A12, S100A14,
S100A2, S100A4, S100A6, S100A8, S100B, S100P, S1PR1, S1PR3, S1PR4, SAA1, SAA2, SACK1H, SAFB, SAMD11, SAMHD1, SARNP, SARS2, SASS6, SATB1, SCAP, SCARB1, SCGB1A1, SCN1A, SCN2A, SCNN1A,
SCNN1B, SCNN1D, SCNN1G, SCO2, SCYL1, SDC2, SDCBP, SEL1L, SELE, SELENOH, SELENOS, SELP, SEMA3A, SEMA3C, SEMA3F, SEMA4D, SEMA6A, SEMA6B, SENP1, SENP2, SENP8, SEPTIN7, SEPTIN9, SERPINA12, SERPINB5,
SERPINE1, SERPINE2, SERPING1, SERPINH1, SET, SETMAR, SF3B1, SF3B4, SFN, SFRP5, SFTPA1, SFTPB, SFTPD, SGK1, SGK3, SGPL1, SGTA, SH2D2A, SH3GL2, SH3KBP1, SHBG, SHC1, SHH, SHOX, SIAH1,
SIAH2, SIGLEC8, SIK1, SIRT1, SIRT2, SIRT3, SIRT6, SIX3, SKI, SKIL, SKP1, SKP2, SLBP, SLC10A1, SLC10A2, SLC11A1, SLC11A2, SLC15A1, SLC17A6, SLC17A9, SLC19A2, SLC19A3, SLC1A1, SLC1A3, SLC1A5,
SLC22A2, SLC22A5, SLC22A6, SLC22A8, SLC23A1, SLC23A2, SLC24A3, SLC26A2, SLC26A4, SLC26A9, SLC2A1, SLC2A3, SLC2A4, SLC2A5, SLC2A8, SLC30A1, SLC31A1, SLC38A2, SLC39A14, SLC39A2, SLC39A3, SLC3A2, SLC40A1, SLC41A1, SLC45A3,
SLC46A1, SLC47A1, SLC51A, SLC51B, SLC5A1, SLC5A2, SLC5A5, SLC5A6, SLC67A1, SLC6A1, SLC6A3, SLC6A4, SLC6A6, SLC6A9, SLC7A5, SLC8A1, SLC9A1, SLC9A2, SLC9A3, SLC9A5, SLC9A6, SLC9A7, SLCO1B1, SLCO1B3, SLCO2B1,
SLIT2, SMAD1, SMAD2, SMAD3, SMAD4, SMAD7, SMARCA2, SMARCA4, SMARCC2, SMC1A, SMCHD1, SMG1, SMG9, SMN1, SMN2, SMPD3, SMURF1, SMYD2, SNAI1, SNAI2, SNAP23, SNAP25, SNCA, SNCG, SNORD3A,
SNRNP200, SNTA1, SNX5, SNX9, SOAT2, SOCS1, SOCS2, SOCS3, SOCS6, SOD1, SOD2, SOD3, SORD, SORL1, SORT1, SOST, SOX17, SOX2, SOX3, SOX4, SOX9, SP1, SP100, SP3, SPA17,
SPATA2, SPDEF, SPHK1, SPHKAP, SPI1, SPINT1, SPINT2, SPN, SPON2, SPP1, SPPL2A, SPRED1, SPRY2, SPRY4, SPTB, SQSTM1, SRC, SRD5A1, SREBF1, SREBF2, SREK1, SRPK1, SRRM4, SRRT, SRSF1,
SRY, SST, SSTR2, SSTR5, ST14, ST3GAL5, ST6GAL1, ST8SIA1, ST8SIA2, STAR, STARD4, STARD5, STAT1, STAT2, STAT3, STAT5A, STAT5B, STAT6, STC2, STIM1, STIM2, STK11, STK17B, STK25, STK3,
STK38, STK38L, STK39, STMN1, STRADA, STUB1, STX1A, STX5, SUGT1, SULT1E1, SULT2A1, SULT2B1, SUMO1, SUMO2, SUMO3, SUPT4H1, SUPT5H, SUSD6, SYK, SYN1, SYNCRIP, SYNPO, SYNRG, SYP, SYT1,
SYT6, TAC1, TAC3, TAC4, TACR1, TACSTD2, TAFAZZIN, TAGLN2, TAL1, TALDO1, TARBP2, TARDBP, TBC1D3, TBC1D4, TBC1D9, TBL1X, TBP, TBX20, TBX21, TBX4, TBX5, TBXA2R, TCAP, TCF12, TCF3,
TCF7L2, TCIM, TCIRG1, TCL1A, TCN2, TENM1, TERC, TERF1, TERF2, TERF2IP, TERT, TESK1, TET1, TET2, TFAP2A, TFAP2C, TFCP2, TFE3, TFEB, TFF1, TFPI2, TFRC, TGFB1, TGFB1I1, TGFB2,
TGFB3, TGFBI, TGFBR1, TGFBR2, TGM1, TGM2, TGM3, TGS1, TH, THAP1, THAP11, THBD, THBS1, THOC1, THOP1, THRB, TICAM1, TIGAR, TIMP1, TIMP2, TIMP3, TINF2, TJP1, TLE6, TLN1,
TLN2, TLR1, TLR2, TLR3, TLR4, TLR5, TLR7, TLR8, TLR9, TMBIM6, TMEM106B, TMEM18, TMEM204, TMPRSS13, TMPRSS2, TMPRSS4, TMSB4X, TNC, TNF, TNFAIP1, TNFAIP3, TNFRSF10A, TNFRSF10B, TNFRSF11A, TNFRSF11B,
TNFRSF13C, TNFRSF17, TNFRSF1A, TNFRSF1B, TNFRSF25, TNFRSF6B, TNFRSF8, TNFRSF9, TNFSF10, TNFSF11, TNFSF13B, TNNT2, TNR, TNXB, TOB1, TOP1, TOP2A, TOPBP1, TOR1A, TP53, TP53BP1, TP63, TP73, TPCN2, TPH1,
TPM1, TPM3, TPP1, TPP2, TPR, TPSB2, TPT1, TRA2A, TRA2B, TRAF2, TRAF3, TRAF6, TRB, TREM1, TRIB3, TRIM24, TRIM28, TRIM31, TRIM32, TRIM37, TRIM63, TRIP6, TRPC1, TRPC3, TRPC4,
TRPC6, TRPM2, TRPM3, TRPM4, TRPM7, TRPM8, TRPS1, TRPV1, TRPV4, TRPV5, TRPV6, TSC1, TSC2, TSC22D3, TSG101, TSLP, TSSK3, TTK, TTR, TUBG1, TUSC3, TUT1, TWF1, TWIST1, TWIST2,
TXN, TXNIP, TXNRD1, TYMP, UBB, UBE2I, UBE3A, UBE4B, UCA1, UCHL1, UCN, UGCG, UGT1A, UGT1A1, UGT1A10, UGT1A7, UGT1A8, UGT1A9, UGT2B15, UGT2B17, UGT2B4, UGT2B7, ULBP1, ULK1, UNC13D,
UNC5C, UPF1, UPF3A, UPF3B, USF1, USH1C, USO1, USP11, USP17L9P, USP18, USP24, USP25, USP28, USP7, UXT, VASH1, VASP, VAV1, VCAM1, VCAN, VCP, VDR, VEGFA, VEGFC, VEGFD,
VGF, VHL, VIM, VLDLR, VPS4A, VRK1, VWA2, VWF, WAS, WBP11, WDR19, WEE1, WFDC1, WNK1, WNK4, WNT1, WNT2, WNT5A, WNT7A, WRN, WRNIP1, WT1, WWC1, WWOX, WWP2,
XAF1, XAGE1B, XBP1, XDH, XIAP, XPA, XPC, XPO1, XRCC1, XRCC5, XRCC6, YAP1, YARS1, YBX1, YWHAB, YWHAG, YY1, ZBTB16, ZC3H12A, ZDHHC13, ZDHHC17, ZEB1, ZEB2, ZFHX3, ZFP36,
ZFP36L1, ZFP36L2, ZFPM1, ZFYVE28, ZFYVE9, ZHX1, ZMYND11, ZNF133, ZNF217, ZNF268, ZNF354C, ZNF420, ZNF76, ZYX

Gene list: regulated
